Organism: Homo sapiens
Source: miEAA, miRTarBase mature

microRNAs (33):
hsa-miR-122-5p, hsa-miR-1236-3p, hsa-miR-1304-3p, hsa-miR-1307-3p, hsa-miR-143-5p, hsa-miR-199a-3p, hsa-miR-199b-3p, hsa-miR-215-3p, hsa-miR-2276-3p, hsa-miR-24-3p, hsa-miR-3129-5p, hsa-miR-3135b, hsa-miR-3652, hsa-miR-3664-5p, hsa-miR-4284, hsa-miR-4430, hsa-miR-4634, hsa-miR-4638-5p, hsa-miR-4691-5p, hsa-miR-4714-5p, hsa-miR-500b-3p, hsa-miR-504-3p, hsa-miR-514a-5p, hsa-miR-550b-3p, hsa-miR-6741-3p,
hsa-miR-6749-3p, hsa-miR-6773-3p, hsa-miR-6792-3p, hsa-miR-6796-3p, hsa-miR-6879-3p, hsa-miR-6890-3p, hsa-miR-744-5p, hsa-miR-8057

microRNA set: SMYD4
